Set: Cholestasis
Species: Homo sapiens
Database: Enrichr library DisGeNET
Set type: genes associated with a disease
Resource: https://www.disgenet.org

Genes (314):
ABCB1, ABCB11, ABCB4, ABCC2, ABCC3, ABCC4, ABCD1, ABCG2, ABCG5, ABCG8, ACTG2, ADAMTS13, ADH5, ADK, AFP, AGT, AKR1D1, ALDH1B1, ALDH8A1, ALDOB, AMACR, AMFR, ANKS6, ANPEP, AP1S1,
APOA1, APOC3, AQP1, AQP8, ARG1, ARR3, ATP7B, ATP8B1, AVP, B2M, BAAT, BCAP31, BCAT1, BCL3, BCS1L, BEX4, BLVRA, BMAL1, BTG3, CADPS2, CASR, CAT, CC2D2A, CCBE1, CCL7,
CD14, CD44, CFHR5, CFTR, CLDN1, CLDN7, CLOCK, CLTA, CLU, COG7, COL1A1, CTHRC1, CTLA4, CTNNB1, CXADR, CXADRP1, CXCL2, CXCL8, CXCR2, CYP17A1, CYP1A2, CYP27A1, CYP2B6, CYP2D6, CYP3A4,
CYP3A5, CYP7A1, CYP7B1, CYP8B1, DCDC2, DGAT2, DGUOK, DHCR7, DNAJB9, DNAJC12, EGR1, ENG, ERLEC1, ESR1, EZR, F2R, F2RL3, F3, FAH, FBN2, FGA, FGF19, FH, FLNB, FOXA2,
G6PD, GALT, GBA1, GBE1, GFM1, GGT1, GGT2P, GGTLC1, GGTLC3, GGTLC4P, GGTLC5P, GLIS3, GPBAR1, GPT, GSTA1, GSTM1, GSTP1, GTPBP2, GUCY2D, HACL1, HADHA, HAMP, HAO2, HFE, HJV,
HNF1B, HNF4A, HOGA1, HP, HSD17B4, HSD3B7, IARS1, ICAM1, ID1, ID4, IFT140, IFT172, IGF1, IL1A, IL2, IL4, IL6, INSR, INVS, JAG1, KANK1, KIAA0586, KLHL1, KMT2C, KRAS,
LCS1, LIPA, LOC102724197, LY96, LYZ, MAF, MAFG, MAOB, MAPK13, MAPK14, MAT1A, MAX, MBOAT1, MIR130B, MIR148A, MIR185, MIR190A, MIR218-1, MIR24-1, MIR27B, MIR337, MIR361, MIR377, MIR411, MIR875,
MIR99A, MIRLET7B, MIRLET7I, MKS1, MME, MMP2, MPI, MPV17, MVK, MYO5B, NFE2L2, NFXL1, NIBAN1, NOS2, NOS3, NOTCH2, NOTCH3, NPC1, NPC2, NPHP1, NPHP3, NPHP4, NPL, NQO1, NR0B2,
NR1H2, NR1H3, NR1H4, NR1I2, NR1I3, NR3C1, NXF1, ONECUT1, OPRM1, OTC, PAN2, PCSK1, PCTP, PDGFB, PDYN, PEX1, PEX10, PEX11B, PEX12, PEX13, PEX14, PEX16, PEX19, PEX26, PEX3,
PEX5, PEX6, PEX7, PGCKA1, PHB1, PIK3CG, PKHD1, PLA2G1B, PLA2G2A, PLA2G6, POLG, POMC, PON1, POU2F1, POU5F1, PPARA, PPARG, PRKAR1A, PRRT2, PTPRC, PYGM, RAB11A, RARA, RDX, REEP5,
RELA, RFLNB, RN7SL263P, SAA1, SEC14L2, SERPINA1, SERPINA5, SERPINE1, SKIC3, SLC10A1, SLC10A2, SLC10A7, SLC16A2, SLC22A1, SLC22A3, SLC22A7, SLC23A1, SLC23A2, SLC25A13, SLC27A5, SLC30A10, SLC40A1, SLC51A, SLC51B, SLCO1B1,
SLCO1B3, SMPD1, SNAI1, SORL1, SPG7, SRP72, STK11, SULT2A1, SULT2B1, SUMO1, SYCE1L, TAC1, TALDO1, TFAM, TFR2, TIMP1, TJP1, TJP2, TLR2, TMED7, TMEM117, TMEM216, TNF, TNFSF10, TRIM13,
TRMU, UBA5, UGT1A1, UGT1A3, UGT2B4, USO1, UTP4, VCAM1, VDR, VIL1, VIPAS39, VPS33B, WIPI1, XDH
